# PMC9900818-media-2.xlsx-S7-AAK1 AAK1

Organism: Homo sapiens
Source: Enrichr library Rummagene kinases
Set type: gene sets mined from supplementary tables of open-access papers
Resource: https://rummagene.com/

Genes (821):
AASDH, ABCA4, ABCC9, ABCD3, ABLIM1, ACACA, ACKR5, ACSS3, ACTR6, ADAMTS20, ADAMTS3, ADCY3, ADGRA3, ADGRF3, ADGRL3, AFM, AFP, AGAP2, AGL, AIMP1, ALB, ALG14, ALK, ALPK1, AMBN,
AMDHD1, AMIGO2, AMPD2, AMTN, ANAPC4, ANK2, ANKRD17, ANKRD52, ANKS1A, ANKS1B, ANO4, ANTXR1, ANXA4, AP1AR, APAF1, APBB2, APLF, APOF, APP, AQP2, AQP5, AQP6, ARF3, ARHGAP25, ARHGAP29,
ARHGAP9, ARHGEF10, ARHGEF25, ARHGEF38, ARID2, ARL1, ARL9, ARMC12, ARSJ, ASAP2, ASB8, ASCL1, ASIC1, ASIC2, ASXL2, ATF1, ATP10D, ATP23, ATP5F1B, ATP8A1, ATRNL1, AVIL, AVPR1A, B4GALNT1, BABAM2,
BAIAP2, BARHL2, BAZ2A, BCAR3, BCDIN3D, BDP1, BEND4, BEST1, BLOC1S1, BLTP3A, BLTP3B, BMPR1B, BOD1L1, BRDT, BRPF3, BTBD8, BTBD9, C1QL4, CABS1, CACNA2D3, CACNB3, CACUL1, CAMK2D, CAMTA1, CAND1,
CASP6, CATSPERG, CCDC149, CCDC158, CCDC167, CCDC172, CCDC18, CCDC184, CCDC38, CCL2, CCL28, CCNG2, CCNT1, CCSER1, CD38, CD63, CD74, CDC7, CDK17, CDK2, CDK4, CDKL2, CDKN1A, CEACAM1, CEACAM20,
CEACAM5, CEACAM6, CEACAM7, CENPC, CEP135, CERS5, CFAP43, CFI, CHIC2, CHRNA9, CIB4, CLN8, CLOCK, CLPS, CLPSL2, CMTR1, CNGA1, CNN3, CNPY2, COL25A1, COL2A1, COMMD8, COQ10A, COQ8B, CORIN,
COX14, COX18, COX7A2L, COX7B2, COXFA4L2, CPNE5, CPSF7, CS, CSAD, CSN1S1, CSN2, CSN3, CSNK1A1, CSRNP2, CTNNA2, CWH43, CXXC4, CYB561A3, CYP2U1, DAGLA, DBT, DBX2, DCAF8, DCK, DCTN2,
DCUN1D1, DCUN1D4, DDB1, DDIT3, DDN, DDX23, DEF6, DENND10, DENND10P1, DGAT1, DGKA, DHH, DHX15, DIP2B, DIPK1A, DKK2, DNAH8, DNAJC14, DNAJC22, DNTTIP2, DOCK1, DOCK11, DPYD, DPYSL5, DR1,
DRAM1, DRC2, DST, DTHD1, DTNB, DTX3, DYRK2, EEA1, EEF1AKMT3, EFR3B, EGF, EGLN2, EHBP1, EIF3A, ELK3, ELOVL6, EML2, EMX2, ENAM, ENDOU, ENO4, ENPEP, EPHA5, EPHX4, ERBB3,
ESYT1, ETNPPL, ETV6, EVI5, EXOC1, EXOC1L, EXOC6, F3, FADS1, FADS2, FADS3, FAIM2, FAM114A1, FAM13A, FAM184B, FAM186A, FAM186B, FAM204A, FAM241A, FANCE, FAXDC2, FEN1, FGD2, FGFBP3, FGL1,
FHIP2A, FIP1L1, FKBP11, FKBP5, FMNL3, FNBP1L, FOSL2, FRAS1, FRRS1, FRS2, FRYL, FSHR, FTH1, GABRA2, GABRA4, GABRB1, GABRG1, GALM, GALNT14, GALNT4, GAR1, GAS2L3, GCKR, GCLM, GDF11,
GEMIN4, GFI1, GFRA1, GIMD1, GLI1, GLMN, GLO1, GLOD4, GLP1R, GLS2, GNMT, GNPDA2, GNPTAB, GNRHR, GNS, GPD1, GPRIN3, GRID2, GRIK2, GRIP1, GRK5, GRM4, GRSF1, GRXCR1, GSTCD,
GSTO2, GSX2, GTF2B, GTF3C2, GUF1, GXYLT1, H1-7, HADH, HADHA, HAL, HAS1, HDAC7, HEATR6, HELB, HERC3, HERC6, HFE, HFM1, HIGD1C, HMGA1, HMGA2, HNRNPD, HNRNPDL, HOPX, HSD17B6,
HSPA12A, HTR7, IBSP, IFT172, IGF1, IGFBP7, IKBIP, IKZF4, IL1RAPL2, IL23A, INCENP, INHBC, INHBE, INTS12, IRAK3, IRAK4, ITSN2, JCHAIN, KANSL2, KAZN, KCNH3, KCNIP4, KCNK16, KCNK18, KCNK5,
KCNN4, KCTD20, KCTD8, KDM4B, KDR, KIF3C, KIF5A, KIF6, KIT, KLB, KLC4, KLF3, KLHL29, KLHL5, KLHL8, KMT2B, KMT2D, KRTDAP, LALBA, LAP3, LARGE1, LARP4, LARP7, LCLAT1, LCORL,
LEF1, LEMD3, LEP, LETMD1, LGI2, LIMA1, LIMCH1, LIN7A, LLPH, LMBR1L, LNX1, LRFN2, LRIG3, LRIT3, LRP1, LRRC10B, LRRC39, LRRC66, LRRC75A, LRRC8B, LRRC8C, LRRC8D, LRRK2, LTA4H, MAP4K4,
MAPK13, MAPK14, MBD6, MBOAT7, MCUB, MDGA1, MED28, MEIS1, MEPE, METTL1, MGP, MIP, MIPOL1, MKS1, MMP19, MMRN1, MOB1B, MON2, MRM3, MRPL4, MSI2, MSRB3, MTCH1, MTF2, MTMR3,
MTREX, MTUS1, MUC19, MXD1, MYBPC1, MYH10, MYL6, MYL6B, MYO1A, MYRF, MYRFL, N4BP2, NAAA, NAB2, NABP2, NACA, NANOS1, NAP1L5, NCAPG, NCK2, NCKAP5L, NCOA1, NDST3, NDST4, NEDD1,
NELL2, NEMP1, NEUROG2, NFIB, NFXL1, NIPAL1, NIPAL4, NLRP9, NMU, NOA1, NOC3L, NPAS3, NPFFR2, NPNT, NR1H4, NRBP1, NRXN3, NSUN7, NTN4, NUDT3, NUP37, NWD2, NXN, NXPH4, OCIAD1,
OCIAD2, ODAD4, ODAM, OR10AD1, OR10P1, OR2AP1, OR6C1, OR6C2, OR6C3, OR6C75, OR6C76, OR9K2, ORMDL2, OS9, OSTC, OTOF, OTUD6B, PA2G4, PACRGL, PACSIN1, PAH, PAICS, PALMD, PAPSS1, PAQR3,
PARPBP, PCDH7, PCED1B, PDCL2, PDE1B, PDGFRA, PDLIM5, PDS5A, PDZD8, PFKM, PGA3, PGA4, PGA5, PGM2, PHOX2B, PHTF2, PI16, PI4K2B, PIGY, PIM1, PIP4K2C, PITX2, PKD2, PKHD1, PKN2,
PLA2G12A, PLB1, PLEK, PLPPR4, PLPPR5, PMCH, PMCHL1, PMCHL2, PMEL, PNLIP, PNLIPRP2, PNMA8B, PNPLA1, POC1B, POC1B-GALNT4, POLR2B, POLR3B, POU6F1, PPA2, PPARD, PPARGC1A, PPAT, PPIL1, PPM1H, PPM1K,
PPP1R13L, PPP3CA, PPP6R1, PRDX3, PRIM1, PRKAG1, PRKCE, PRLHR, PRPF40B, PRPH, PSG1, PSG3, PSG4, PSG6, PSG7, PSG8, PSG9, PTBP2, PTGES3, PTPRR, PUS7L, PXT1, PYM1, PYURF, R3HDM2,
RAB10, RAB11FIP2, RAB34, RAB3IL1, RAB44, RAB5B, RABAC1, RACGAP1, RAPGEF3, RASGRP4, RASL11B, RASSF3, RASSF6, RBKS, RBM22, RBM47, RBMS2, RBPJ, RDH16, RDH5, RELL1, REST, RFC1, RHBDF2, RHEBL1,
RHOH, RIC8B, RND1, RNF41, RNF8, ROBO1, ROBO2, RPAP3, RPL10A, RPL23A, RPL34, RPL5, RPL9, RPS10, RPS26, RPS26P11, RPS4X, RRH, RTCA, RUFY3, RWDD3, RXYLT1, SAP30L, SARNP, SASS6,
SAYSD1, SCAF11, SCFD2, SCN8A, SCUBE3, SCYL2, SDHAF2, SDR9C7, SEC24B, SEC24D, SEL1L3, SELENOI, SENP1, SEPSECS, SETDB1, SFXN4, SGCB, SGMS2, SH3PXD2A, SHISA3, SHMT2, SLAIN2, SLC10A4, SLC11A2, SLC16A7,
SLC17A8, SLC18A2, SLC25A21, SLC25A3, SLC26A8, SLC2A13, SLC30A7, SLC30A9, SLC34A2, SLC35A3, SLC35F6, SLC38A1, SLC38A2, SLC38A4, SLC39A5, SLC44A3, SLC48A1, SLC4A4, SLC5A8, SLC71A1, SLC8A1, SLIT2, SMARCC2, SMARCD1, SMIM14,
SMIM20, SNCA, SNRPC, SNRPF, SNX7, SOD3, SORCS3, SPATA18, SPATS2, SPDEF, SPECC1, SPIC, SPINK2, SPP1, SPRYD4, SPTBN4, SRD5A3, SRGAP1, SRP72, SRPK1, SRSF3, STAB2, STAC3, STAP1, STAT2,
STAT6, STIM2, STK38, STPG2, SULT1B1, SULT1E1, SUN2, SUOX, SWT1, SYCP3, SYN3, SYT7, TAC3, TAF11, TAFA2, TARS2, TBC1D1, TBC1D19, TBC1D22B, TBC1D30, TBCK, TBK1, TCP11, TEAD3, TEC,
TECRL, TESPA1, TET2, TFCP2, TG, TGFBR3, TIFA, TIGD2, TIMELESS, TKFC, TLCD1, TLR6, TMBIM4, TMBIM6, TMED5, TMEM106C, TMEM117, TMEM138, TMEM156, TMEM165, TMEM216, TMEM217, TMEM217B, TMEM258, TMEM33,
TMPO, TMPRSS11A, TMPRSS11D, TMPRSS11E, TMPRSS11F, TMPRSS12, TRAF3IP2, TRAF4, TRAM1L1, TRAPPC9, TRERF1, TRIO, TRMT13, TROAP, TRPV2, TRUB1, TSFM, TSPAN31, TUBA1A, TUBA1B, TUBA1C, TULP1, TWF1, TXK, TXN2,
UBA6, UBB, UBE2K, UCHL1, UGDH, UGT2A1, UGT2B10, UGT2B11, UGT2B15, UGT2B17, UGT2B28, UGT2B4, UGT2B7, UGT8, USP46, USP49, UTP20, UTP3, VAX1, VDR, VIT, VPS13B, VRK3, VWCE, WASHC3,
WASHC4, WDR19, WIF1, WNT1, WNT10B, WWOX, XPOT, YIPF7, YTHDC1, YTHDF3, ZAR1, ZBTB39, ZC3H10, ZCCHC4, ZFAND3, ZGRF1, ZNF326, ZNF541, ZNF641, ZNF644, ZNHIT3

Study: PMC9900818
